# MYELOPROLIFERATIVE SYNDROME, TRANSIENT

Organism: Homo sapiens
Source: Enrichr library DisGeNET
Set type: genes associated with a disease
Resource: https://www.disgenet.org

Genes (60):
MYCN, NDC80, CCL2, TGFB1, CTCF, PSMB6, APP, ITGA2B, TAM, CREBBP, MAPK3, MAGEE1, VIM, MPL, ARHGDIA, MYC, TTN, PR@, BCL2, EZH2, ERG, IL3, EGFR, CCNE2, CXCL8,
THPO, IL10, ABCB1, CCND1, BIK, CMYA5, NCOA1, SRC, ESR1, GATA1, QRSL1, VEGFA, KANSL1, SH2B3, PTGS2, ITGAL, CAPN3, CYP2D6, PCNA, WT1, KIT, IGF1, CTNNB1, PRAME, FOXL2,
DLL1, CDKN1B, JAK3, CUX1, YY1, TBC1D9, CDK2, LINC01194, NR5A1, UCN3
